Relations of Homo sapiens FSD1L in curated interaction databases, through Pathway Commons

FSD1L interacts with AGR2 (BioGRID) [PMID 30575818]; APP (BioGRID) [PMID 21832049]; ELOB (BioGRID) [PMID 31253590]; HNF4A (BIND) [PMID 14988562]; LYN (BioGRID) [PMID 23503679]; MAPT (IntAct) [PMID 35063084]; RIPK4 (BioGRID) [PMID 29435596].